PMC3102668-pone.0019774.s021.xls-LR2 Vs LR1-down Regulation-Pig Gene Symbol
Homo sapiens, Enrichr library Rummagene signatures

Study: PMC3102668
Set type: gene sets mined from supplementary tables of open-access papers
Resource: https://rummagene.com/

Labelled down (72):
- PSME1 (proteasome activator subunit 1)
- COL5A1 (collagen type V alpha 1 chain)
- EPHA4 (EPH receptor A4)
- SDHD (succinate dehydrogenase complex subunit D)
- CRK (CRK proto-oncogene, adaptor protein)
- B3GNT5 (UDP-GlcNAc:betaGal beta-1,3-N-acetylglucosaminyltransferase 5)
- HIF1A (hypoxia inducible factor 1 subunit alpha)
- GUSB (glucuronidase beta)
- VCL (vinculin)
- PAFAH1B1 (platelet activating factor acetylhydrolase 1b regulatory subunit 1)
- IDH3B (isocitrate dehydrogenase (NAD(+)) 3 non-catalytic subunit beta)
- SERPINA1 (serpin family A member 1)
- PPP1R3C (protein phosphatase 1 regulatory subunit 3C)
- ITGB1 (integrin subunit beta 1)
- SMAD4 (SMAD family member 4)
- CLTC (clathrin heavy chain)
- UCHL1 (ubiquitin C-terminal hydrolase L1)
- CD81 (CD81 molecule)
- YWHAZ (tyrosine 3-monooxygenase/tryptophan 5-monooxygenase activation protein zeta)
- SQLE (squalene epoxidase)
- RPL14 (ribosomal protein L14)
- DLD (dihydrolipoamide dehydrogenase)
- DLST (dihydrolipoamide S-succinyltransferase)
- CS (citrate synthase)
- PIK3C3 (phosphatidylinositol 3-kinase catalytic subunit type 3)
- GOT2 (glutamic-oxaloacetic transaminase 2)
- GANAB (glucosidase II alpha subunit)
- ACLY (ATP citrate lyase)
- PPP2R1A (protein phosphatase 2 scaffold subunit Aalpha)
- QDPR (quinoid dihydropteridine reductase)
- ATF4 (activating transcription factor 4)
- CXCL12 (C-X-C motif chemokine ligand 12)
- EFNA1 (ephrin A1)
- CYP51A1 (cytochrome P450 family 51 subfamily A member 1)
- GPX4 (glutathione peroxidase 4)
- CDK4 (cyclin dependent kinase 4)
- HMGB1 (high mobility group box 1)
- ATP2A2 (ATPase sarcoplasmic/endoplasmic reticulum Ca2+ transporting 2)
- FUT8 (fucosyltransferase 8)
- PTEN (phosphatase and tensin homolog)
- HMOX1 (heme oxygenase 1)
- HADHA (hydroxyacyl-CoA dehydrogenase trifunctional multienzyme complex subunit alpha)
- TYK2 (tyrosine kinase 2)
- ATP6V1H (ATPase H+ transporting V1 subunit H)
- DNMT1 (DNA methyltransferase 1)
- ENPP1 (ectonucleotide pyrophosphatase/phosphodiesterase 1)
- KIT (KIT proto-oncogene, receptor tyrosine kinase)
- HSPA5 (heat shock protein family A (Hsp70) member 5)
- ABCG2 (ATP binding cassette subfamily G member 2 (JR blood group))
- TBK1 (TANK binding kinase 1)
- THBS1 (thrombospondin 1)
- TNC (tenascin C)
- CD55 (CD55 molecule (Cromer blood group))
- FH (fumarate hydratase)
- RDX (radixin)
- STAT2 (signal transducer and activator of transcription 2)
- PLAT (plasminogen activator, tissue type)
- GPI (glucose-6-phosphate isomerase)
- APP (amyloid beta precursor protein)
- SFRP4 (secreted frizzled related protein 4)
- NFKB1 (nuclear factor kappa B subunit 1)
- HYAL2 (hyaluronidase 2)
- EDNRA (endothelin receptor type A)
- PIGK (phosphatidylinositol glycan anchor biosynthesis class K)
- ID2 (inhibitor of DNA binding 2)
- FMO1 (flavin containing dimethylaniline monoxygenase 1)
- BMP4 (bone morphogenetic protein 4)
- RELA (RELA proto-oncogene, NF-kB subunit)
- SERPING1 (serpin family G member 1)
- SGMS1 (sphingomyelin synthase 1)
- CPE (carboxypeptidase E)
- HEXB (hexosaminidase subunit beta)
